Organism: Arabidopsis thaliana
Source: Gene Ontology annotations
Aspect: molecular function
Evidence codes: IDA direct assay

Genes annotated directly (1):
- TAA1 (uncharacterized protein): enables, IDA PMID:18394996

GO term: L-phenylalanine:pyruvate transaminase activity
Catalysis of the reaction: L-phenylalanine + pyruvate = 3-phenylpyruvate + L-alanine.
Identifier: GO:0047312
Synonyms: L-phenylalanine-pyruvate transaminase activity; L-phenylalanine:pyruvate aminotransferase activity
Parent terms: is a L-alanine:oxo-acid transaminase activity
